# TTF1 (transcription termination factor 1)

Organism: Homo sapiens
Source: ChEA3 tissue library, fibroblast
Content: genes co-expressed with the factor in samples of this tissue

Co-expressed genes (300):
RP11-691N7.6, IHO1, LTB4R2, NSUN3, NSMCE1, PCF11, SPDYE10, PPP1R14D, EI24, AC005176.2, NDUFA7, ABCG5, TEX11, SLC35D1, SPDYE9, SLC27A5, PDCD6IPP2, DLEC1, TMEM51, TSEN2, SPDYE11, DYDC1, RP11-455G16.1, AP006285.1, AP006285.2,
RHOG, ALDH16A1, RP11-568K15.1, MTND4P30, MTERF4, RP11-157G21.2, FITM2, ELOVL5, SNRPD1, CPAP, TM9SF1, TRIM56, C1orf210, FSAF1, RP11-198M15.1, AGMAT, MRPS17, ELF3, TMC4, TMEM213, SYTL3, RPL30P14, CDH7, DGKA, HNRNPA3P5,
FLJ42102, FAM86EP, CYP8B1, BOLA3, SULT2A1, TMPRSS4, TLR5, CTD-2192J16.22, FBXL18, RSBN1, NEMF, AC009302.2, ZNF747, JAKMIP3, CCDC107, KNOP1, PMPCA, RP11-345J4.5, TMA16, ADH4, SERF1A, AL354828.2, SAG, PTCD1, CMB9-22P13.1,
MRPL47, POLR2F, CCZ1, RPL30P15, RP4-701O16.5, RAD9A, CABP7, RPF2, SLC13A4, FOXF1, RP11-169L17.3, COX19, RP11-449H3.3, QPCTL, GPR155, C1D, MFAP1, CWF19L2, COX17, ADAM1B, RP11-680E19.1, PCLAF, LYAR, SOCS7, CA14,
TCEA2, KLB, SNRPG, NDUFA6, RP11-358L22.2, CACYBP, SCN1A, VAPA, UQCC2, NOL7, EME1, KGD4, CWC25, COX16, VN1R1, CCDC34, PIN4, NDUFA5, RPS23P7, EMG1, ZNF430, ISCA2, RBM8A, RPL36AL, LRTOMT,
EEF1E1, CCDC59, TMEM184A, UBE2N, CWC15, RPF1, UBE2V2, AP4M1, FKBP3, ZNF432, MRPL51, BCLAF3, PSMC2, ECHDC2, CRTC1, TPTE2P1, CIITA, ESF1, ACOT13, LYRM2, MRPL1, HYPK, GS1-393G12.13, ATP5MG, SERF1B,
DRG1, SNRPF, DOC2A, SCARF1, CAPS, PRPF40A, GSTM1, RBM43, ATF1, SPATA33, TPSB2, EIF5AL1, CISD2, H3-3B, ERP29, P2RY11, PLA2G2C, RP11-864N7.2, SLC36A3, FARSB, CCDC25, ELOC, GTF2E2, SMC3, SNX22,
IER3IP1, LCMT2, ARAP2, MPHOSPH8, PSMA2, UBXN11, HMGN3, TBX6, NUDCD2, SNRPB2, NSL1, CHCHD1, HMGN5, AGBL5, RP11-849H4.2, HMGB1, RNF168, NDUFC2, MNAT1, METAP2, GTF2H5, HYI, TLCD3B, PRICKLE4, CNNM2,
SDHAF2, CHEK1, NISCH, ITGB1BP1, ZNF138, RABEPK, CIBAR1P2, CIMIP2A, SUMO2, TM2D3, IL18BP, DEGS2, TMEM223, PHF6, SNRPD3, POLR1G, STAP2, ATOX1, SRFBP1, TAF12, MAU2, BRICD5, STAB1, MICOS10, NDUFAF2,
NUDT5, RP11-468E2.4, CTC-260F20.3, CCDC174, MYCBP, HSPA4L, SUMO1, MRPL50, GPN2, ZNF567, BOLA2, EIF1AX, SEM1, WBP4, EIF5B, CCDC74BP1, CISD1, PSMG4, APH1B, AIMP1, RP11-315D16.2, XRCC1, FSD1L, MRPL52, NACA4P,
CMC1, MLXIPL, AL353898.1, RPL35A, HOXC9, SSB, BRD9, NR5A2, RPA3, PPM1K, MRM2, AP000568.2, LAT, DDTL, LLPH, NDUFA1, CNOT7, FRA10AC1, KBTBD3, SNRPE, GCSH, MESD, HSCB, RP11-507M3.1, DNAJC19,
CLSPN, HEBP2, SREK1IP1, CMC2, ARL14EP, ATP6V1C2, LSM5, ZSCAN20, GTF2IP11, EML6, RPL17-C18orf32, PFDN4, CHRNE, PRR13, TIMM9, NOL12, CYCS, BRK1, METTL2B, ARPC5L, PSMA4, APOA2, CTD-3105H18.14, MAGOHB, STMP1
